Organism: Homo sapiens
Source: Harmonizome dataset COSMIC Cell Line Gene Mutation Profiles
Set type: cell line
Association: gene-cell line associations by mutation of gene in cell line
Measurement: gene mutation by data aggregation

Genes (463):
AARS1, ABCC11, ACP3, ACSF3, ACTL8, ADAM28, ADARB2, ADCK1, ADCY7, ADGRL3, ADSS1, AFTPH, AKR1A1, ALDH3B2, ALPK3, ALPL, ANKRD20A4P, ANKRD30A, ANKRD34A, ANKRD36, ANKRD36C, ANO4, ANPEP, ANXA10, AREL1,
ARFGAP1, ARNT2, ASCC3, ATAD5, ATP10D, ATP13A4, ATP8B2, AURKC, AXIN1, B3GAT2, B4GALNT3, BAG3, BCL10, BCL2L11, BDH1, BOLL, BPTF, BRCA2, BTBD16, BUB1B, C1QTNF5, C2, CACNA1A, CACNB2, CACNG5,
CADPS, CAPN1, CASKIN1, CATSPERT, CCDC17, CCDC62, CCDC66, CCT4, CDC16, CDC42BPB, CDH1, CDH23, CDH3, CELSR3, CENPF, CEP350, CEP97, CERT1, CES5A, CFAP263, CFAP65, CFL1, CFL2, CHCHD5, CHD6,
CHSY1, CILP2, CKMT2, CLCNKA, CLDN9, CMTM5, CMTM8, CNGB1, CNOT8, COG1, COL12A1, COL28A1, COL4A4, COMMD6, COPS3, CORIN, CPA6, CSDE1, CST6, CUL4B, CYP4V2, CYRIA, DCK, DDX56, DDX60,
DELE1, DGKA, DGKB, DGKG, DGKI, DHRS3, DLGAP3, DMXL1, DNAH1, DNAH10, DNAH17, DNAH5, DNAH6, DNAH8, DNAH9, DOCK11, DRC8, E2F7, EAPP, EGFL8, EHMT2, ELF1, EMILIN3, ENDOU, ENTREP1,
EPB41, EPHA7, EPHX3, ERBB3, ESRRG, EVC, FAM47A, FAM91A1, FANCD2, FAT1, FAT3, FBLN1, FCER1G, FCGBP, FCHO1, FCN2, FHL2, FHOD1, FIBCD1, FIGNL1, FITM2, FLG, FLNB, FLT4, FLYWCH1,
FNTB, FRG2C, FRMPD1, FRYL, FTCD, FZD10, GAGE2D, GAPVD1, GATM, GJA5, GJA8, GKN1, GNAS, GPR162, GPR31, GPR50, GREB1, GRM6, GSTA3, GTF3C5, H2AC8, H3C3, H3C7, HAPLN3, HDAC5,
HEATR5B, HEATR6, HECW1, HEMGN, HEMK2, HERC2, HERC5, HLA-A, HLA-C, HMGXB3, HOMEZ, HRNR, HTR3A, IFT43, IGLL5, IGSF3, IL4R, IMPG2, INSYN2B, IRAK4, ITGA9, ITGAD, ITGAL, ITGB1, ITGBL1,
ITPKB, IVL, JADE2, JPH4, KANSL3, KCNA1, KCNA10, KCNH6, KCNK4, KDM2A, KIF19, KIF21A, KIF21B, KIF4B, KIR3DL3, KLHDC1, KRT6C, KRTAP12-1, KRTAP5-4, KSR1, KTN1, LAMA1, LCE3E, LIFR, LILRB1,
LIMCH1, LOC390956, LONP2, LOXL2, LRP5, LRRC15, LRRIQ1, LRSAM1, LY6H, LYST, MACROD2, MAGEB6, MAMDC4, MAP2K3, MAST4, MCCC1, MEGF6, METAP2, MGAT3, MKI67, MKX, MOCS3, MPHOSPH9, MRPS9, MSLN,
MT1G, MTCL1, MTG1, MTMR9, MTNR1B, MTOR, MUC19, MUC4, MYH7, MYLK, MYO16, NAT10, NBN, NCAN, NCAPG2, NFYC, NLRP3, NMUR2, NOD2, NOG, NOL4, NOS3, NOX5, NR3C2, NR6A1,
NRSN1, NT5C1B, NUP210, NXPE1, OBP2A, OR11H12, OR2W1, OR4D9, OR5B12, ORMDL3, OTOGL, OVOL2, P4HA2, PADI2, PAPOLA, PAQR7, PAWR, PCDH15, PCDHA13, PCDHB12, PCDHB13, PCDHB14, PCDHGA1, PCDHGA12, PCDHGB6,
PCDHGB7, PCM1, PCP2, PCSK9, PDE4DIP, PDIA6, PES1, PHF12, PHF20, PKD1L2, PKN1, PLAGL1, PLEC, PLS3, PLXNB3, PNISR, POLRMT, POMZP3, POU5F1B, PPL, PPP1CC, PRAMEF11, PROM1, PRRC2A, PSG6,
PSMA4, PTGDS, PTPRK, PYGL, RABL6, RALGDS, RANBP2, RB1, RBP3, REC8, REG1A, RGR, RHPN2, RIMBP2, RIMS2, RINT1, RNASEH1, RNF17, ROR2, RRP1B, RSL24D1, RTL5, RWDD1, RXFP2, SAAL1,
SACK1H, SALL4, SCML2, SCN2A, SCRIB, SELENOV, SELPLG, SEMG1, SEPSECS, SIX4, SLC13A3, SLC16A10, SLC17A4, SLC25A39, SLC3A2, SLC45A3, SLC6A8, SLC9A9, SLITRK3, SMARCA4, SNX21, SOCS7, SPAG7, SPATA31D1, SPATA31D4,
SPEN, SPTAN1, SQSTM1, SRCIN1, SRSF3, SSX2IP, ST7, STEAP4, STK17A, STMN4, STRC, SYT11, TADA1, TAF1L, TAOK2, TAS2R14, TAS2R40, TBATA, TBC1D31, TERT, TET1, THOC1, TLE4, TLN2, TMED2,
TMEFF2, TMEM168, TMEM190, TMEM192, TMEM43, TMTC2, TNN, TOGARAM1, TOX2, TP53, TP53BP2, TP63, TPMT, TPRKB, TPTE, TRPM5, TTN, TXLNG, UBA1, UBXN8, UCK1, UCKL1, UPK3B, UROS, USP30,
USP34, USP47, UTS2B, VEPH1, VRTN, VTN, WDFY4, WDR12, WDR64, WDR93, XDH, XKR4, XPC, YEATS2, ZBBX, ZDHHC14, ZDHHC6, ZFAND3, ZFPL1, ZFPM2, ZFYVE9, ZNF140, ZNF160, ZNF234, ZNF347,
ZNF365, ZNF492, ZNF496, ZNF560, ZNF646, ZNF687, ZNF764, ZNF84, ZNF875, ZNF98, ZNRF4, ZSCAN18, ZSWIM1

Gene set: RERF-GC-1B
cell line derived from stomach (Cancer Cell Line Encyclopedia)
